# L2 vertebral pre-cartilage condensation

Organism: Mus musculus
Source: Alliance of Genome Resources curated wild-type expression
Aspect: anatomical structure

Genes expressed here (1):
- Hoxb6 (homeobox B6): (TS19, RNA in situ) PMID:8104549

Identifier: EMAPA:19351
Parent terms: part of lumbar vertebral pre-cartilage condensation
